Set: Primary Biliary Cirrhosis
Species: Homo sapiens
Database: Harmonizome dataset DisGeNET Gene-Disease Associations
Description: A liver cirrhosis characterized by chronic and slow progressive destruction of intrahepatic bile ducts. (Human Disease Ontology, DOID_12236)
Link: https://www.disgenet.org/browser/0/1/0/C0008312
Set type: disease
Association: gene-disease associations curated from genetic association studies
Measurement: genetic association by data aggregation from genome-wide association and other genetic association studies

Genes (445):
PPP1R2C, HNF4A, BHMT, ICOSLG, PDK4, NTN1, STH, POGLUT1, HSPD1, SP100, DEFB4B, KLHL12, MMP9, MYD88, RIPK3, NOTCH1, PRPF40A, SH2B3, MIF, CDK2AP1, FOXP3, ICAM3, DCTN4, HHIP, ABCG2,
PSMD9, SKIC2, IL16, NAB1, BCL2, HLA-DRA, IL12RB1, CTLA4, IL6, MAS1, IL1B, ITLN1, TBC1D9, SRY, CD40LG, NFKB1, SULT2A1, RPS6KA4, L1CAM, TP63, BCR, HLA-B, ATN1, ACE, SPPL2C,
IL10, SIAE, PDGFB, SLC17A8, CXCL10, GGT1, DMBT1, C4A, NUP62, FASLG, CDKN1B, CTSZ, PRAM1, ASRGL1, IL17A, ZNRD2, TP53, IRF5, MAPT, TGFB1, TSBP1, TPMT, CYP2D6, WASF1, FCRL3,
IL2RA, PTPN22, MMP13, NBPF3, PRICKLE1, IL18R1, GGTLC1, CCR7, TMEM39A, TGFBR2, KHDRBS1, PSMD3, INTU, NR1H4, MBL2, HAMP, DGCR2, PTGS2, ABCC2, DAG1, HIF1A, POU2F1, XPR1, IL21, STAT3,
WNT3, AREG, PPARGC1A, CHUK, SLCO1C1, NSF, CALCOCO2, ATXN2, DDR2, CD40, ORMDL3, HDAC9, LINC02210-CRHR1, NR3C1, PSMA4, RNASET2, KRT7, CHRM3, CXCR3, TLR3, LTA, ABCB4, ESR1, AIRE, ATM,
SLC44A1, RMI2, CCR5, CLDN14, CCL26, COL9A3, GZMB, SLC10A1, UGT2B4, IL23A, CD1C, B3GAT1, VDR, C4B, DBT, ICOS, MED1, PDCD1LG2, SPATA31A3, LORICRIN, SPIB, IL4, VCAM1, SOCS1, STAT4,
DNMT1, IGF1, DPP9, HLA-A, ARHGAP31, KEAP1, CXCR5, SLC22A1, GNLY, KRT20, IFI27, KANSL1, COG6, NFYA, ABCB11, ARID3A, HMOX1, HGF, TNFRSF1A, TMED7-TICAM2, PRKCB, NRAS, GPBAR1, GTF2H1, TNFSF15,
KRT18, TBX21, FAS, TMED7, ABCC1, PDC, GATM, CCL20, DENND1B, TIMMDC1, NOS2, ISG20, IL5, SLC12A9, GSTM2, FGF19, S100A12, FOXO3, FBL, LOXL2, PRRC2A, STAT5A, CYP21A2, TNFSF10, MMP3,
RELA, NR1I3, UBD, CDH5, LRRC32, PAX3, CDK12, ANXA2, CD80, PPARA, CD19, GSTM1, DDX6, IL13, ICAM1, PRDM16, JAM3, SP140L, TICAM2, KLF4, CD74, EBI3, CD28, CXCL12, GPT,
ESR2, CD1D, HLA-DRB1, ACE2, RBFOX1, CCDC88B, SDK1, PIK3CA, HPGDS, IL37, RDX, ITGA5, NELFCD, KMT2D, FBXL20, SLPI, TLR4, ANXA11, CD79A, MS4A1, TLR2, HLA-DPB1, TFF3, CCL5, RPL3,
HLA-DQA1, NR1I2, TNFSF4, TNFRSF11A, TNPO3, SMAD2, EIF4E, CYP3A4, LOC102724197, MARCKSL1, LAMP1, SCHIP1, PDLIM3, BRCA1, IL21R, AGBL2, POLR2G, ITIH4, ACTB, PDP1, LRG1, CD180, SLC4A2, SLC25A1, DGKQ,
SYNGR1, ITGA1, ITGAL, SQSTM1, PRF1, APEX1, SLC51A, FOXO1, STAT5B, ABCC3, ALB, AGT, GLI3, CYP7A1, IL18, CNTN5, CX3CR1, DLST, PDCD1, CXCL9, MANBA, CPEB1, RPS6KB1, LGALS3, HLA-DQB1,
IL1A, ATRNL1, SLC10A2, FOSL1, NQO1, MMP2, LRP1, ENTPD2, LOC102723407, ABO, AQP4, SOST, CYGB, SERPINB3, HLA-DOA, SERPINA1, HK1, ITGB2, ITGAV, DEFB1, IL7, EBAG9, CD3D, JPH3, CXCL8,
HLA-DRB3, CCL27, SOAT1, WLS, ABCC6, VTCN1, PDE5A, REN, WDR11, PLCB1, IL7R, VEGFA, DDR1, IGFBP1, JAK2, TNF, PML, SLC51B, STAT1, PLCL2, EXOC3L4, IL12A, DLAT, DNASE1, GLB1,
CDKN1A, CD99, NUP210, GGTLC3, TRIM21, SLCO1B3, ABCB1, TNFSF13B, TLR9, CCL11, CCN2, FH, CD274, LTBR, OPRM1, C4B_2, CFTR, LOX, POU2AF1, MAP3K14, NAT10, HAP1, COL1A1, RBM45, NR0B2,
PPARG, ELMO1, PSMG4, ABCC4, NFE2L2, SLC22A23, TNFSF11, SLIT2, CLEC16A, LOC102724971, SS18L1, PDZD2, DCTN6, CNGB1, TIPE2, SYCE1L, HMGB1, IL1RN, PNPLA3, ZPBP2, KLHL1, GSDMB, KLRG1, SMAD3, CTHRC1,
WNT2B, CD207, HLA-DPA1, TNFSF9, GRIK1, CCL24, KMT2B, IL12B, AGO2, TYK2, LEP, CD14, NOS3, GABPA, CD86, OGDH, ALPP, IKZF3, IFNG, MAPK14, APOE, TNFSF8, NSA2, CDKN2A, RAD51B,
SCTR, MMEL1, PDHX, SPP1, COL17A1, SLCO1B1, TGM2, TNFRSF11B, DEFB4A, DPP8, CIB1, CD58, LPA, IL12RB2, ABCA1, IL2, BCL3, BTG3, SPINT1, LGALS3BP
